# schizophrenia 15

Organism: Caenorhabditis elegans
Source: Alliance of Genome Resources disease annotations
Evidence codes: IEA electronic annotation

A schizophrenia that has material basis in a mutation of the SHANK3 gene on chromosome 22q13.33.

Associated genes (1):
- shn-1 (Protein shank): implicated via orthology, IEA based on SHANK3 (Hsa)

Identifier: DOID:0070091
Synonyms: SCZD15
Parent terms: is a autosomal dominant disease; is a schizophrenia
